Disease: familial isolated dilated cardiomyopathy
Species: Homo sapiens
Database: GenCC gene-disease validity submissions
Identifier: MONDO:0700335

Genes (11):
- C10orf71 (chromosome 10 open reading frame 71): supportive (autosomal dominant, Orphanet) PMID:38950288
- BAG5 (BAG cochaperone 5): supportive (autosomal dominant, Orphanet) PMID:35044787
- JPH2 (junctophilin 2): supportive (autosomal dominant, Orphanet) PMID:31227780
- EMD (emerin): supportive (autosomal dominant, Orphanet) PMID:40065010
- LMOD2 (leiomodin 2): supportive (autosomal dominant, Orphanet) PMID:35082396
- RPL3L (ribosomal protein L3 like): supportive (autosomal dominant, Orphanet) PMID:32514796
- GET3 (guided entry of tail-anchored proteins factor 3, ATPase): supportive (autosomal dominant, Orphanet) PMID:31461301
- VEZF1 (vascular endothelial zinc finger 1): supportive (autosomal dominant, Orphanet) PMID:36657711
- FLNC (filamin C): supportive (autosomal dominant, Orphanet) PMID:28008423
- NRAP (nebulin related anchoring protein): supportive (autosomal dominant, Orphanet) PMID:41033658
- TAFAZZIN (tafazzin, phospholipid-lysophospholipid transacylase): supportive (autosomal dominant, Orphanet) PMID:7616547 PMID:9382096
